Organism: Homo sapiens
Source: Human Phenotype Ontology gene annotations

Genes with this phenotype in their diseases (63):
- AGA (aspartylglucosaminidase): aspartylglucosaminuria (OMIM:208400)
- AGXT (alanine--glyoxylate aminotransferase): primary hyperoxaluria type 1 (OMIM:259900)
- ALK (ALK receptor tyrosine kinase): Neuroblastoma (ORPHA:635, occasional)
- ALPL (alkaline phosphatase, biomineralization associated): adult hypophosphatasia (OMIM:146300)
- ASXL1 (ASXL transcriptional regulator 1): Aggressive systemic mastocytosis (ORPHA:98850, occasional)
- ATL1 (atlastin GTPase 1): Hereditary sensory and autonomic neuropathy type 1 (ORPHA:36386, occasional)
- ATL3 (atlastin GTPase 3): Hereditary sensory and autonomic neuropathy type 1 (ORPHA:36386, occasional)
- ATP7B (ATPase copper transporting beta): Wilson disease (ORPHA:905, very frequent)
- B2M (beta-2-microglobulin): Variant ABeta2M amyloidosis (ORPHA:314652, occasional)
- B3GALT6 (beta-1,3-galactosyltransferase 6): spondyloepimetaphyseal dysplasia with joint laxity, type 1, with or without fractures (OMIM:271640)
- BANF1 (barrier to autointegration nuclear assembly factor 1): Nestor-Guillermo progeria syndrome (OMIM:614008, 1/2)
- CBL (Cbl proto-oncogene): Aggressive systemic mastocytosis (ORPHA:98850, occasional)
- CCND1 (cyclin D1): Multiple myeloma (ORPHA:29073, very frequent)
- CHEK2 (checkpoint kinase 2): Osteosarcoma (ORPHA:668, very rare)
- CTC1 (CST telomere replication complex component 1): cerebroretinal microangiopathy with calcifications and cysts 1 (OMIM:612199, 8/12)
- EFEMP2 (EGF-like fibulin extracellular matrix protein 2): Autosomal recessive cutis laxa type 1 (ORPHA:90349, frequent)
- FBLN5 (fibulin 5): Autosomal recessive cutis laxa type 1 (ORPHA:90349, frequent)
- GBA1 (glucosylceramidase beta 1): Gaucher disease type I (OMIM:230800); Gaucher disease type 1 (ORPHA:77259, occasional)
- GK (glycerol kinase): inborn glycerol kinase deficiency (OMIM:307030)
- GNAS (GNAS complex locus): McCune-Albright syndrome (OMIM:174800)
- GNPTAB (N-acetylglucosamine-1-phosphate transferase subunits alpha and beta): mucolipidosis type II (OMIM:252500)
- HACE1 (HECT domain and ankyrin repeat containing E3 ubiquitin protein ligase 1): Neuroblastoma (ORPHA:635, occasional)
- HNRNPA1 (heterogeneous nuclear ribonucleoprotein A1): Inclusion body myopathy with Paget disease of bone and frontotemporal dementia (ORPHA:52430, very rare)
- HNRNPA2B1 (heterogeneous nuclear ribonucleoprotein A2/B1): Inclusion body myopathy with Paget disease of bone and frontotemporal dementia (ORPHA:52430, very rare)
- IDH1 (isocitrate dehydrogenase (NADP(+)) 1): Ollier disease (ORPHA:296, occasional)
- IDH2 (isocitrate dehydrogenase (NADP(+)) 2): Ollier disease (ORPHA:296, occasional)
- IER3IP1 (immediate early response 3 interacting protein 1): microcephaly, epilepsy, and diabetes syndrome 1 (OMIM:614231, occasional)
- LIFR (LIF receptor subunit alpha): Stüve-Wiedemann syndrome 1 (OMIM:601559, 2/6)
- LIN28B (lin-28 RNA binding posttranscriptional regulator B): Neuroblastoma (ORPHA:635, occasional)
- LMO1 (LIM domain only 1): Neuroblastoma (ORPHA:635, occasional)
- LRP5 (LDL receptor related protein 5): osteoporosis-pseudoglioma syndrome (OMIM:259770)
- LTBP1 (latent transforming growth factor beta binding protein 1): Autosomal recessive cutis laxa type 1 (ORPHA:90349, frequent)
- MET (MET proto-oncogene, receptor tyrosine kinase): osteofibrous dysplasia (OMIM:607278, 6/6)
- MTAP (methylthioadenosine phosphorylase): diaphyseal medullary stenosis-bone malignancy syndrome (OMIM:112250)
- MYCN (MYCN proto-oncogene, bHLH transcription factor): Neuroblastoma (ORPHA:635, occasional)
- NOTCH2 (notch receptor 2): acroosteolysis dominant type (OMIM:102500)
- OCRL (OCRL inositol polyphosphate-5-phosphatase): oculocerebrorenal syndrome (OMIM:309000)
- PHOX2B (paired like homeobox 2B): Neuroblastoma (ORPHA:635, occasional)
- PLOD3 (procollagen-lysine,2-oxoglutarate 5-dioxygenase 3): bone fragility with contractures, arterial rupture, and deafness (OMIM:612394, 1/1)
- PTH1R (parathyroid hormone 1 receptor): Ollier disease (ORPHA:296, occasional); metaphyseal chondrodysplasia, Jansen type (OMIM:156400)
- RB1 (RB transcriptional corepressor 1): Osteosarcoma (ORPHA:668, very rare)
- RECQL4 (RecQ like helicase 4): Rothmund-Thomson syndrome type 2 (ORPHA:221016, occasional)
- RUNX1 (RUNX family transcription factor 1): Aggressive systemic mastocytosis (ORPHA:98850, occasional)
- SCARB2 (scavenger receptor class B member 2): Gaucher disease type 1 (ORPHA:77259, occasional)
- SLC34A1 (solute carrier family 34 member 1): Hereditary hypophosphatemic rickets with hypercalciuria (ORPHA:157215, occasional)
- SLC34A3 (solute carrier family 34 member 3): Hereditary hypophosphatemic rickets with hypercalciuria (ORPHA:157215, occasional)
- SLC4A1 (solute carrier family 4 member 1 (Diego blood group)): autosomal dominant distal renal tubular acidosis (OMIM:179800)
- SLC4A2 (solute carrier family 4 member 2): osteopetrosis, autosomal recessive 9 (OMIM:620366, 1/1)
- SLC7A7 (solute carrier family 7 member 7): Lysinuric protein intolerance (ORPHA:470, very rare)
- SMPD1 (sphingomyelin phosphodiesterase 1): Chronic visceral acid sphingomyelinase deficiency (ORPHA:77293, very rare)
- SPTLC1 (serine palmitoyltransferase long chain base subunit 1): Hereditary sensory and autonomic neuropathy type 1 (ORPHA:36386, occasional)
- SPTLC2 (serine palmitoyltransferase long chain base subunit 2): Hereditary sensory and autonomic neuropathy type 1 (ORPHA:36386, occasional)
- SRSF2 (serine and arginine rich splicing factor 2): Aggressive systemic mastocytosis (ORPHA:98850, occasional)
- TCIRG1 (T cell immune regulator 1, ATPase H+ transporting V0 subunit a3): autosomal recessive osteopetrosis 1 (OMIM:259700)
- TET2 (tet methylcytosine dioxygenase 2): Aggressive systemic mastocytosis (ORPHA:98850, occasional)
- TNFRSF11A (TNF receptor superfamily member 11a): familial expansile osteolysis (OMIM:174810)
- TP53 (tumor protein p53): Osteosarcoma (ORPHA:668, very rare)
- TREM2 (triggering receptor expressed on myeloid cells 2): polycystic lipomembranous osteodysplasia with sclerosing leukoencephalopathy 2 (OMIM:618193); polycystic lipomembranous osteodysplasia with sclerosing leukoencephalopathy 1 (OMIM:221770)
- TYROBP (transmembrane immune signaling adaptor TYROBP): polycystic lipomembranous osteodysplasia with sclerosing leukoencephalopathy 1 (OMIM:221770)
- UROS (uroporphyrinogen III synthase): congenital erythropoietic porphyria (OMIM:263700)
- VCP (valosin containing protein): Inclusion body myopathy with Paget disease of bone and frontotemporal dementia (ORPHA:52430, very rare)
- VIPAS39 (VPS33B interacting protein, apical-basolateral polarity regulator, spe-39 homolog): Arthrogryposis-renal dysfunction-cholestasis syndrome (ORPHA:2697, occasional)
- VPS33B (VPS33B late endosome and lysosome associated): Arthrogryposis-renal dysfunction-cholestasis syndrome (ORPHA:2697, occasional)

Phenotype: Pathologic fracture
A pathologic fracture occurs when a bone breaks in an area that is weakened secondarily to another disease process such as tumor, infection, and certain inherited bone disorders. A pathologic fracture can occur without a degree of trauma required to cause fracture in healthy bone.
Identifier: HP:0002756
Synonyms: Spontaneous fracture
Parent terms: is a Increased susceptibility to fractures
